Disease: Cayman type cerebellar ataxia
Species: Xenopus laevis
Database: Alliance of Genome Resources disease annotations
Description: An autosomal recessive cerebellar ataxia characterized by marked autosomal recessive inheritance, psychomotor retardation, cerebellar dysfunction including nystagmus, intention tremor, dysarthria, and wide-based ataxic gait, hypotonia and the absence of retinal abnormalities that has material basis in mutation in the ATCAY gene on chromosome 19p13.3.
Identifier: DOID:0060694
Synonyms: ATCAY; ATCAY-RELATED CONDITION; Cayman ataxia; Cayman cerebellar ataxia
Parent terms: is a autosomal recessive cerebellar ataxia
Evidence codes: IEA electronic annotation

Associated genes (2):
- atcay.S (ataxia, cerebellar, Cayman type S homeolog): implicated via orthology, IEA based on ATCAY (Hsa)
- atcay.L (ataxia, cerebellar, Cayman type L homeolog): implicated via orthology, IEA based on ATCAY (Hsa)
